# Hypertension, Renovascular

Organism: Homo sapiens
Source: Enrichr library DisGeNET
Set type: genes associated with a disease
Resource: https://www.disgenet.org

Genes (46):
BAZ1B, STAT1, AVPR1A, SPP1, SLC9A3, CLIP2, PTGER3, SLC9A1, AGTR2, NOS1, CXCR3, SCNN1B, PRL, PTGS1, EIF4G2, GJA5, LAMA2, G6PD, MPO, TBL2, ADRB1, SEMA6A, KLK1, CXCL10, AGTR1,
GTF2IRD1, HMOX1, PKD1, AGT, LIMK1, NOS3, PTGS2, YY1AP1, GJA1, ACE, REN, SESN2, RELA, SUCNR1, FN1, ELN, GTF2I, PDGFA, ADM, RFC2, HDAC8
